# granulosa cell

Organism: Danio rerio
Source: FishEnrichr library Phenotype GeneRIF Predicted zscore
Set type: genes predicted for the term from their co-expression with genes already linked to it

Genes (91):
- enpp2 (ectonucleotide pyrophosphatase/phosphodiesterase 2)
- zar1 (zygote arrest 1)
- mkxa (mohawk homeobox a)
- cfap53 (cilia and flagella associated protein 53)
- hmmr (hyaluronan mediated motility receptor)
- ephb4b (eph receptor B4b)
- myh9a (myosin, heavy chain 9a, non-muscle)
- myh10 (myosin, heavy chain 10, non-muscle)
- adgra2 (adhesion G protein-coupled receptor A2)
- notch2 (notch receptor 2)
- lhx4 (LIM homeobox 4)
- ehd1b (EH domain containing 1b)
- mos (MOS proto-oncogene, serine/threonine kinase)
- pkd2 (polycystic kidney disease 2)
- ntn2 (netrin 2)
- nr2e3 (nuclear receptor subfamily 2, group E, member 3)
- zp2.5 (zona pellucida glycoprotein 2, tandem duplicate 5)
- chrna6 (cholinergic receptor, nicotinic, alpha 6)
- ift56 (intraflagellar transport 56)
- piwil1 (piwi-like RNA-mediated gene silencing 1)
- net1 (neuroepithelial cell transforming 1)
- scube3 (signal peptide, CUB domain, EGF-like 3)
- fzd2 (frizzled class receptor 2)
- tshz1 (teashirt zinc finger homeobox 1)
- pdgfrb (platelet-derived growth factor receptor, beta polypeptide)
- cdkl1 (cyclin dependent kinase like 1 (CDC2 related kinase))
- unc119a1 (unc-119 lipid binding chaperone a1)
- lmx1ba (LIM homeobox transcription factor 1, beta a)
- dnaaf4 (dynein axonemal assembly factor 4)
- bsx (brain specific homeobox)
- ahi1 (Abelson helper integration site 1)
- kremen1 (kringle containing transmembrane protein 1)
- plxnb2a.1 (plexin b2a, tandem duplicate 1)
- creb3l2 (cAMP responsive element binding protein 3 like 2)
- prdm5 (PR domain containing 5)
- dmrt1 (doublesex and mab-3 related transcription factor 1)
- fbn3 (fibrillin 3)
- col1a1b (collagen, type I, alpha 1b)
- epcam (epithelial cell adhesion molecule)
- tbx2b (T-box transcription factor 2b)
- cdon (cell adhesion associated, oncogene regulated)
- col18a1a (collagen type XVIII alpha 1 chain a)
- tgfb3 (transforming growth factor, beta 3)
- itgb8 (integrin subunit beta 8)
- col12a1b (collagen, type XII, alpha 1b)
- sulf1 (sulfatase 1)
- pitpnaa (phosphatidylinositol transfer protein, alpha a)
- slit3 (slit homolog 3 (Drosophila))
- drc4 (dynein regulatory complex subunit 4)
- sparc (secreted protein, acidic, cysteine-rich (osteonectin))
- kif17 (kinesin family member 17)
- pax9 (paired box 9)
- col1a1a (collagen, type I, alpha 1a)
- amh (anti-Mullerian hormone)
- mmp14a (matrix metallopeptidase 14a (membrane-inserted))
- cep72 (centrosomal protein 72)
- lbx2 (ladybird homeobox 2)
- buc (bucky ball)
- rbp3 (retinol binding protein 3)
- crb1 (crumbs cell polarity complex component 1)
- boc (BOC cell adhesion associated, oncogene regulated)
- cetn4 (centrin 4)
- pdgfra (platelet-derived growth factor receptor, alpha polypeptide)
- itga8 (integrin subunit alpha 8)
- sycp1 (synaptonemal complex protein 1)
- tph2 (tryptophan hydroxylase 2 (tryptophan 5-monooxygenase))
- twist1a (twist family bHLH transcription factor 1a)
- fgfr2 (fibroblast growth factor receptor 2)
- dzip1l (DAZ interacting zinc finger protein 1 like)
- kita (KIT proto-oncogene, receptor tyrosine kinase a)
- myo1ea (myosin IEa)
- odad3 (outer dynein arm docking complex subunit 3)
- loxl3b (lysyl oxidase like 3b)
- foxj1a (forkhead box J1a)
- myo5b (myosin VB)
- slc2a10 (solute carrier family 2 member 10)
- myo1b (myosin IB)
- csnk1da (casein kinase 1, delta a)
- piezo1 (piezo type mechanosensitive ion channel component 1 (Er blood group))
- hey1 (hes related family bHLH transcription factor with YRPW motif 1)
- elavl2 (ELAV like RNA binding protein 2)
- erbb2 (erb-b2 receptor tyrosine kinase 2)
- jag1b (jagged canonical Notch ligand 1b)
- prok2 (prokineticin 2)
- nkx3-2 (NK3 homeobox 2)
- daw1 (dynein assembly factor with WD repeats 1)
- stk36 (serine/threonine kinase 36 (fused homolog, Drosophila))
- sox5 (SRY-box transcription factor 5)
- itgav (integrin subunit alpha V)
- yap1 (Yes1 associated transcriptional regulator)
- cep290 (centrosomal protein 290)
